Organism: Canis lupus familiaris
Source: Gene Ontology annotations
Aspect: biological process
Evidence codes: IEA electronic annotation

Genes annotated directly (1):
- ITCH (itchy E3 ubiquitin protein ligase): involved in, IEA

Further genes annotated to more specific terms (6):
NOP53, OTUD4, TANK, TRIM21, UBXN1, VCP

GO term: regulation of protein deubiquitination
Any process that modulates the frequency, rate or extent of protein deubiquitination. Protein deubiquitination is the removal of one or more ubiquitin groups from a protein.
Identifier: GO:0090085
Parent terms: is a regulation of protein modification by small protein conjugation or removal
Regulates: regulates protein deubiquitination
Child terms with annotated genes: negative regulation of protein deubiquitination (2); positive regulation of protein deubiquitination (3); regulation of protein K63-linked deubiquitination (2); regulation of protein K48-linked deubiquitination (2)
